# NADH dehydrogenase complex

Organism: Escherichia coli K-12
Source: Gene Ontology annotations
Aspect: cellular component
Evidence codes: IBA biological aspect of ancestor; IDA direct assay; IEA electronic annotation

An integral membrane complex that possesses NADH oxidoreductase activity. The complex is one of the components of the electron transport chain. It catalyzes the transfer of a pair of electrons from NADH to a quinone.

Genes annotated directly (14):
- nuoI (NADH:quinone oxidoreductase subunit I): part of, IDA PMID:7607227
- nuoM (NADH:quinone oxidoreductase subunit M): part of, IDA PMID:7607227
- nuoJ (NADH:quinone oxidoreductase subunit J): part of, IDA PMID:7607227
- nuoB (NADH:quinone oxidoreductase subunit B): part of, IDA PMID:7607227
- nuoG (NADH:quinone oxidoreductase subunit G): part of, IDA PMID:7607227
- nuoL (NADH:quinone oxidoreductase subunit L): part of, IDA PMID:7607227
- nuoC (NADH:quinone oxidoreductase subunit CD): part of, IDA PMID:7607227; IEA
- nuoH (NADH:quinone oxidoreductase subunit H): part of, IDA PMID:7607227
- nuoK (NADH:quinone oxidoreductase subunit K): part of, IDA PMID:7607227; IBA
- nuoE (NADH:quinone oxidoreductase subunit E): part of, IDA PMID:7607227; IEA
- nuoN (NADH:quinone oxidoreductase subunit N): part of, IDA PMID:7607227
- nuoA (NADH:quinone oxidoreductase subunit A): part of, IDA PMID:7607227
- nuoF (NADH:quinone oxidoreductase subunit F): part of, IDA PMID:7607227
- ndh (NADH:quinone oxidoreductase II): part of, IDA PMID:7020757

Identifier: GO:0030964
Parent terms: is a membrane protein complex; is a oxidoreductase complex
Child terms with annotated genes: respiratory chain complex I (13)
